Disease: Alkaline phosphatase measurement
Species: Homo sapiens
Database: DisGeNET, all sources
UMLS: C0201850
Class: Laboratory Procedure

Score 0.1 to 0.3 (42):
- ABO (ABO, alpha 1-3-N-acetylgalactosaminyltransferase and alpha 1-3-galactosyltransferase)
- ALPL (alkaline phosphatase, biomineralization associated)
- CDA (cytidine deaminase)
- CYP19A1 (cytochrome P450 family 19 subfamily A member 1)
- ECE1 (endothelin converting enzyme 1)
- FUT2 (fucosyltransferase 2 (H blood group))
- GPLD1 (glycosylphosphatidylinositol specific phospholipase D1)
- LTF (lactotransferrin)
- MGAT5 (alpha-1,6-mannosylglycoprotein 6-beta-N-acetylglucosaminyltransferase)
- TNFRSF11B (TNF receptor superfamily member 11b)
- SLC26A4 (solute carrier family 26 member 4)
- RAP1GAP (RAP1 GTPase activating protein)
- ST3GAL4 (ST3 beta-galactoside alpha-2,3-sialyltransferase 4)
- DENND2B (DENN domain containing 2B)
- ALDH5A1 (aldehyde dehydrogenase 5 family member A1)
- ABCB11 (ATP binding cassette subfamily B member 11)
- EIF4G3 (eukaryotic translation initiation factor 4 gamma 3)
- TNFRSF11A (TNF receptor superfamily member 11a)
- FADS2 (fatty acid desaturase 2)
- KIAA0319 (KIAA0319)
- NCOA2 (nuclear receptor coactivator 2)
- ADAMTS13 (ADAM metallopeptidase with thrombospondin type 1 motif 13)
- PHLDB1 (pleckstrin homology like domain family B member 1)
- ABHD12 (abhydrolase domain containing 12, lysophospholipase)
- PDZRN4 (PDZ domain containing ring finger 4)
- TDP2 (tyrosyl-DNA phosphodiesterase 2)
- SACK1E (scaffolding CK1 anchoring protein E)
- BTNL2 (butyrophilin like 2)
- MTARC1 (mitochondrial amidoxime reducing component 1)
- PGGHG (protein-glucosylgalactosylhydroxylysine glucosidase)
- NBPF3 (NBPF member 3)
- TRIM5 (tripartite motif containing 5)
- NTN5 (netrin 5)
- GPR180 (G protein-coupled receptor 180)
- JMJD1C (jumonji domain containing 1C)
- B4GALNT3 (beta-1,4-N-acetyl-galactosaminyltransferase 3)
- MAMSTR (MEF2 activating motif and SAP domain containing transcriptional regulator)
- UNC13C (unc-13 homolog C)
- FUT2BP (fucosyltransferase 2B, pseudogene)
- LINC01229 (long independently transcribed non-coding RNA 1229)
- TSBP1-AS1 (TSBP1 and BTNL2 antisense RNA 1)
- LINC02341 (long independently transcribed non-coding RNA 2341)
